Organism: Rattus norvegicus
Source: miEAA, GO Annotations indirect mature

microRNAs (1):
rno-miR-1-3p

microRNA set: positive regulation of the force of heart contraction (GO:0098735)
